microRNA set: IL17 signaling pathway
Species: Homo sapiens
Database: miEAA, miRPathDB WikiPathways mature

microRNAs (34):
- hsa-miR-125a-5p
- hsa-miR-133b
- hsa-miR-135a-5p
- hsa-miR-135b-5p
- hsa-miR-138-5p
- hsa-miR-139-5p
- hsa-miR-143-3p
- hsa-miR-146b-5p
- hsa-miR-155-5p
- hsa-miR-196b-5p
- hsa-miR-199a-5p
- hsa-miR-19a-3p
- hsa-miR-20a-5p
- hsa-miR-223-3p
- hsa-miR-29b-3p
- hsa-miR-34a-5p
- hsa-miR-371b-3p
- hsa-miR-374a-5p
- hsa-miR-374b-5p
- hsa-miR-422a
- hsa-miR-4426
- hsa-miR-451a
- hsa-miR-4647
- hsa-miR-4662b
- hsa-miR-494-3p
- hsa-miR-550a-3p
- hsa-miR-6789-3p
- hsa-miR-6812-3p
- hsa-miR-6859-3p
- hsa-miR-6878-5p
- hsa-miR-6883-3p
- hsa-miR-708-5p
- hsa-miR-892b
- hsa-miR-9-3p
